# Partington X-Linked Mental Retardation Syndrome

Organism: Homo sapiens
Source: Harmonizome dataset DisGeNET Gene-Disease Associations
Set type: disease
Association: gene-disease associations curated from genetic association studies
Measurement: genetic association by data aggregation from genome-wide association and other genetic association studies

Genes (11):
RPL10, BRWD3, DLG3, ARX, MECP2, PAK3, STMN1, GRIA3, POLA1, KDM5C, CASK

Link: https://www.disgenet.org/browser/0/1/0/C0796250
